Organism: Drosophila melanogaster
Source: FlyBase signaling pathways

Members (25):
- csw (corkscrew)
- Shc (SHC-adaptor protein)
- Vav (Vav guanine nucleotide exchange factor)
- Krn (Keren)
- cic (capicua)
- phyl (phyllopod)
- ebi (ebi)
- ttk (tramtrack)
- Ras85D (Ras oncogene at 85D)
- spi (spitz)
- gro (groucho)
- pnt (pointed)
- cnk (connector enhancer of ksr)
- vn (vein)
- ave (aveugle)
- aop (anterior open)
- Dsor1 (Downstream of raf1)
- Zpr1 (Zpr1)
- drk (downstream of receptor kinase)
- Sos (Son of sevenless)
- ksr (kinase suppressor of ras)
- grk (gurken)
- Egfr (Epidermal growth factor receptor)
- Raf (Raf oncogene)
- rl (rolled)

Pathway: Egfr signaling pathway core components (EGFR-C)
Identifier: FBgg0000951
Parent terms: subgroup of Egfr signaling pathway (EGFR-RTK)
